Organism: Homo sapiens
Source: ChEA3 tissue library, innate immunity
Content: genes co-expressed with the factor in samples of this tissue

Co-expressed genes (300):
SOX11, ABI2, RBFOX2, CXADR, PPFIA2, KIAA0408, CASK, MAP2, KIF3A, DCX, DCLK1, RP3-403A15.5, ADGRL3, TMEM178B, CHL1, KIF5A, NMNAT2, PAK3, KIF5C, ANK2, TTC3, MBOAT2, MAP6, ROBO2, ZIC1,
NOVA1, NUDT3, ELAVL2, FNBP1L, TCAF1, CTNND2, SPTBN1, NREP, PFN2, NAP1L3, PEG3, SEMA6A, DPYSL3, FAM171A1, MAPK10, RUNX1T1, PNMA2, VANGL2, ARHGAP21, MYH10, CNTN1, GPM6B, SNAP91, GNG2, MAGI1,
EBF2, CSRNP3, ASXL3, CD24, ROBO1, NEO1, NOL4, B3GALNT1, DCLK2, CACHD1, GRIA4, STOX2, CASD1, SLC35F1, SYT11, CDH2, ARFGEF3, CACNA2D1, PGAP4, DDAH1, ADCY1, TMEFF1, SORBS1, MAP9, CADPS,
SERTAD4, PCDHB10, DPP10, MN1, RUFY3, DLG2, PGAP1, NRXN1, PTPRD, GRIA2, SCN3B, ADGRB3, NFIA, KIF21A, ST8SIA2, POU3F2, RAB3C, MTURN, RP11-382A20.3, PCDHB2, DZIP1, KIAA1549, IRX2, MORN4, KIF3C,
NUDT11, POU3F3, PHF21B, ZNF536, FEZ1, PCDH10, DACH1, KIAA1549L, TMEFF2, EBF3, GRIA3, WNK3, NR2F2, AGAP1, TUBB2B, CRMP1, NCAN, ZNF711, SMARCA1, MYEF2, MMP16, NDRG4, SOX9, MAGI3, UNC5D,
SCD5, RGMB, SCN3A, NCAM2, CASTOR3P, MYT1L, CPLX2, MLLT11, NPAS3, GPR161, ARK2C, HTATSF1, ID4, PAX3, ANKRD50, TRIM9, SMARCC2, SCHIP1, PPP2R2B, MAP1B, NAP1L2, USP22, POU3F4, TRIM2, IGDCC4,
GRIN2B, KIF26B, REEP1, TMEM35A, WNT3, SDK1, FAT3, NOVA2, SGCB, DYNC1LI2, TUB, AKAP6, RFX4, ZNF532, THSD7A, AKT3, TMOD2, FGF11, RCN2, FSTL5, SYT1, FAM171B, RAB6B, ADCYAP1, NCKAP1,
RCOR2, SV2A, RBFOX1, NLGN4X, DBN1, FRRS1L, PCDHGB7, GPM6A, FLRT3, SOBP, CLVS2, FBXO11, PNMA8A, ADGRL2, PLPPR4, TUSC3, PAM, NAPB, MID1, CBX1, LRATD1, ZIC4, HSDL1, UNC13A, TSPAN5,
PPP1R9A, FZD3, GRIA1, ST8SIA1, LRRC7, LRRC4C, SCAMP1, IL17RD, SYT13, NOS1AP, SLC17A6, PRR36, KCNQ2, MSL1, NTM, CNTN4, NBEA, POU4F1, PDZRN3, CTNNA2, MCF2L, PKIA, GOLGA2P10, ENAH, PIP4K2B,
DIRAS1, ARHGEF25, NRCAM, NHLH2, ATRX, HMGN1, ZFYVE9, PRICKLE2, DLG5, PTPN21, FIBIN, DPYSL5, EFNB3, NFIB, PCDHGB6, TJP1, SLAIN1, DAB1, MPP2, CPE, EGLN1, EN1, KAZN, PAK5, SOX1,
GPRASP1, AP2B1, NRG3, DLG3, NSG2, ARL10, CACNG8, AUTS2, LRCH2, NLGN3, EPB41L4B, PPP1R3C, CRB2, VAT1L, KLC1, ARHGAP35, DNER, PCDH7, ZIC3, NEUROD6, AFDN, INA, YES1, TFAP2B, WASF3,
ATCAY, ELAVL4, ZIC2, RGS8, KLHDC8A, CNN3, ADCYAP1R1, APLP1, NADK2, ATP9A, MEX3A, CLIP3, RFX3, FHOD3, SRGAP3, CNTNAP2, TRPC1, QKI, SEPTIN3, NYAP1, WNT7A, C14orf132, CDK5R1, MAGEF1, FMN2

Transcription factor: KLF7 (KLF transcription factor 7)
